positive regulation of CD8-positive, alpha-beta T cell proliferation
Bos taurus, Gene Ontology annotations

Any process that activates or increases the frequency, rate or extent of CD8-positive, alpha-beta T cell proliferation.

Identifier: GO:2000566
Parent terms: is a positive regulation of alpha-beta T cell proliferation; is a regulation of CD8-positive, alpha-beta T cell proliferation; is a positive regulation of CD8-positive, alpha-beta T cell activation
Regulates: positively regulates CD8-positive, alpha-beta T cell proliferation
Aspect: biological process
Evidence codes: IEA electronic annotation

Genes annotated directly (1):
- PTPN22 (protein tyrosine phosphatase non-receptor type 22): involved in, IEA
